dystrobrevin complex
Mus musculus, Gene Ontology annotations

A protein complex comprising alpha- and beta-dystrobrevin; forms part of the dystrophin glycoprotein complex.

Identifier: GO:0016014
Parent terms: is a plasma membrane protein complex; part of dystrophin-associated glycoprotein complex
Aspect: cellular component
Evidence codes: NAS non-traceable author statement

Genes annotated directly (1):
- Dtna (dystrobrevin alpha): part of, NAS PMID:14623885
